Organism: Bos taurus
Source: Gene Ontology annotations
Aspect: biological process
Evidence codes: IBA biological aspect of ancestor; IEA electronic annotation; ISS sequence or structural similarity

Genes annotated directly (3):
- LEP (leptin): involved in, IEA; ISS
- KLRB1 (killer cell lectin like receptor B1): involved in, IBA
- PIK3R6 (phosphoinositide-3-kinase regulatory subunit 6): involved in, IEA

Further genes annotated to more specific terms (20):
- KLRK1 (killer cell lectin like receptor K1)
- KLRC1 (killer cell lectin-like receptor subfamily C, member 1)
- NKG2C (NKG2C protein)
- KLRD1 (killer cell lectin-like receptor subfamily D, member 1)
- SERPINB9 (serpin family B member 9)
- TIGIT (T cell immunoreceptor with Ig and ITIM domains)
- CD226 (CD226 molecule)
- ARRB2 (arrestin beta 2)
- IL21 (interleukin 21)
- GRB2 (growth factor receptor bound protein 2)
- LOC101905403 (killer cell lectin-like receptor subfamily I member 1)
- AP1G1 (adaptor related protein complex 1 subunit gamma 1)
- LOC100848575 (killer cell lectin-like receptor subfamily E member 1)
- LAMP1 (lysosomal associated membrane protein 1)
- LOC513869 (NKG2-A/NKG2-B type II integral membrane protein)
- RASGRP1 (RAS guanyl releasing protein 1)
- NECTIN2 (nectin cell adhesion molecule 2)
- TGFB1 (transforming growth factor beta 1)
- IL12B (interleukin 12B)
- NECTIN4 (nectin cell adhesion molecule 4)

GO term: regulation of natural killer cell mediated cytotoxicity
Any process that modulates the frequency, rate, or extent of natural killer cell mediated cytotoxicity.
Identifier: GO:0042269
Synonyms: regulation of natural killer cell mediated cell death; regulation of natural killer cell mediated cell killing; regulation of NK cell mediated cell death; regulation of NK cell mediated cell killing
Parent terms: is a regulation of leukocyte mediated cytotoxicity; is a regulation of natural killer cell mediated immunity
Regulates: regulates natural killer cell mediated cytotoxicity
Child terms with annotated genes: regulation of natural killer cell mediated cytotoxicity directed against tumor cell target (4); regulation of natural killer cell degranulation (2); negative regulation of natural killer cell mediated cytotoxicity (8); positive regulation of natural killer cell mediated cytotoxicity (14)
